Organism: Schizosaccharomyces pombe
Source: PomBase single-locus phenotype annotations

Genes whose perturbation gives this phenotype (1):
- naa10 (NatA N-acetyltransferase complex catalytic subunit Naa10): naa10-E24A (amino_acid_mutation, Not assayed or wild type, Enzyme assay data) PMID:23912279

Phenotype: increased peptide-glutamate-N-acetyltransferase activity
A molecular function phenotype in which the observed rate of peptide-glutamate-N-acetyltransferase activity is increased.
Identifier: FYPO:0002670
Parent terms: is a increased catalytic activity; is a abnormal peptide-glutamate-N-acetyltransferase activity
